# Hsf4 (heat shock transcription factor 4)

Organism: Mus musculus
Source: TFLink, small- and large-scale evidence

Targets (1):
Hspb1
